Organism: Rattus norvegicus
Source: Rat Genome Database disease ontology annotations
Evidence codes: IDA direct assay; IEP expression pattern; IMP mutant phenotype; ISO sequence orthology

Genes annotated directly (44):
- Ar (androgen receptor): ISO PMID:15704521
- Bak1 (BCL2-antagonist/killer 1): ISO PMID:16962107
- Bax (BCL2 associated X, apoptosis regulator): treatment, IEP PMID:23789224
- Bcl2 (BCL2, apoptosis regulator): ISO PMID:16962107 | treatment, IEP PMID:23789224
- Bcl2l1 (Bcl2-like 1): ISO PMID:16962107
- Cav1 (caveolin 1): ISO PMID:17952758
- Ccng1 (cyclin G1): ISO PMID:12634633
- Comt (catechol-O-methyltransferase): ISO PMID:16730007 | susceptibility, ISO PMID:16443508
- Csnk2b (casein kinase 2 beta): ISO PMID:25327614
- Egfr (epidermal growth factor receptor): ISO from CTD PMID:31468104
- Esr1 (estrogen receptor 1): ISO from CTD PMID:18701604
- Ezh2 (enhancer of zeste 2 polycomb repressive complex 2 subunit): IEP PMID:22504913
- Faslg (Fas ligand): ISO PMID:18000229
- Fgf1 (fibroblast growth factor 1): disease progression, ISO PMID:16139411
- Fgf2 (fibroblast growth factor 2): disease progression, ISO PMID:16139411
- Fgf7 (fibroblast growth factor 7): ISO PMID:18566572
- Fzd2 (frizzled class receptor 2): ISO PMID:12909487
- Gper1 (G protein-coupled estrogen receptor 1): ISO from CTD PMID:31468104
- Hmga2 (high mobility group AT-hook 2): ISO PMID:8954805
- Hnrnpm (heterogeneous nuclear ribonucleoprotein M): ISO PMID:18566572
- Igfbp6 (insulin-like growth factor binding protein 6): ISO PMID:15705628
- Inhba (inhibin subunit beta A): ISO from CTD PMID:22228119
- Kat6b (lysine acetyltransferase 6B): ISO PMID:15313893
- Kif5c (kinesin family member 5C): ISO PMID:20396563
- Lnpep (leucyl and cystinyl aminopeptidase): disease progression, ISO PMID:7446622
- Mki67 (marker of proliferation Ki-67): IDA PMID:22302692
- Mmp2 (matrix metallopeptidase 2): ISO PMID:17943549
- Myc (MYC proto-oncogene, bHLH transcription factor): treatment, IDA PMID:22302692
- Nos3 (nitric oxide synthase 3): ISO PMID:10671823
- Parp1 (poly (ADP-ribose) polymerase 1): treatment, IEP PMID:21896544
- Pcna (proliferating cell nuclear antigen): ISO PMID:18000229 | treatment, IEP PMID:21896544
- Pcp4 (Purkinje cell protein 4): ISO PMID:14561813
- Pdgfa (platelet derived growth factor subunit A): ISO PMID:16294022
- Pdgfb (platelet derived growth factor subunit B): ISO PMID:16294022
- Pten (phosphatase and tensin homolog): ISO PMID:17097286; ISO PMID:18000229
- Ptger3 (prostaglandin E receptor 3): ISO PMID:17407572
- Ptk2 (protein tyrosine kinase 2): ISO PMID:12517589
- Sfrp1 (secreted frizzled-related protein 1): ISO from CTD PMID:15972578; ISO PMID:15972578
- Smad3 (SMAD family member 3): ISO from CTD PMID:22228119
- Tgfbr1 (transforming growth factor, beta receptor 1): IMP PMID:17505012
- Tsc2 (TSC complex subunit 2): ISO from CTD PMID:15937110; ISO PMID:21145542
- Wnt5b (Wnt family member 5B): ISO from CTD PMID:15972578; ISO PMID:15972578
- Wnt7a (Wnt family member 7A): ISO PMID:11232041
- Xrcc1 (X-ray repair cross complementing 1): susceptibility, ISO PMID:15760950

Shown not to apply (1):
- Pgr (progesterone receptor): no association, ISO PMID:15807882

Further genes annotated to more specific terms (19):
Tnrc6b, Fh, Dapk1, Gstm5l, Nuak1, Col6a3, Ptch1, Col4a6, Chek2, Col4a5, Bet1l, Kras, Cd44, Irs1, Col4a1, Ada, Med12, Ntm, Col4a2

Disease: leiomyoma
A cell type benign neoplasm that is a benign tumor of smooth muscle cells.
Identifier: DOID:127
Synonyms: fibroid; fibroids; Fibroid Tumor; Fibroid Tumors; Fibroid Uterus; Fibromyoma
Parent terms: is a cell type benign neoplasm; is a Muscle Tissue Neoplasms
Child terms with annotated genes: uterine fibroid (18); leiomyoma cutis (1); leiomyomatosis (3); Epithelioid Leiomyoma (2)
